Organism: Xenopus laevis
Source: Gene Ontology annotations
Aspect: biological process
Evidence codes: IEA electronic annotation

Genes annotated directly (1):
- cidea.S (cell death inducing DFFA like effector a S homeolog): acts upstream of or within, IEA

Further genes annotated to more specific terms (1):
- etfbkmt.S (electron transfer flavoprotein subunit beta lysine methyltransferase S homeolog)

GO term: negative regulation of lipid catabolic process
Any process that stops, prevents, or reduces the frequency, rate or extent of the chemical reactions and pathways resulting in the breakdown of lipids.
Identifier: GO:0050995
Synonyms: down regulation of lipid catabolic process; down-regulation of lipid catabolic process; downregulation of lipid catabolic process; negative regulation of lipid breakdown; negative regulation of lipid catabolism; negative regulation of lipid degradation
Parent terms: is a negative regulation of catabolic process; is a negative regulation of lipid metabolic process; is a regulation of lipid catabolic process
Regulates: negatively regulates lipid catabolic process
Child terms with annotated genes: negative regulation of fatty acid beta-oxidation (1)
